Cavia cutleri: curated Gene Ontology annotations
Source: UniProt-GOA
Evidence codes: EXP inferred from experiment; IDA direct assay; IPI physical interaction; ISS sequence or structural similarity

GTP binding (molecular function, GO:0005525)
- TGM2 (Protein-glutamine gamma-glutamyltransferase 2): enables, IDA PMID:2879844

GTPase activator activity (molecular function, GO:0005096)
- TGM2: enables, IDA PMID:14697203

calcium ion binding (molecular function, GO:0005509)
- ANXA1 (Annexin A1): enables, ISS
- TGM2: enables, IDA PMID:2879844

calcium-dependent phospholipid binding (molecular function, GO:0005544)
- ANXA1: enables, ISS

histone dopaminyltransferase activity (molecular function, GO:0120297)
- TGM2: enables, ISS

histone serotonyltransferase activity (molecular function, GO:0120295)
- TGM2: enables, ISS

peptide dopaminyltransferase activity (molecular function, GO:0120296)
- TGM2: enables, IDA PMID:22858378

peptide histaminyltransferase activity (molecular function, GO:0120299)
- TGM2: enables, IDA PMID:23022564; enables, ISS

peptide noradrenalinyltransferase activity (molecular function, GO:0120298)
- TGM2: enables, IDA PMID:22858378

peptide serotonyltransferase activity (molecular function, GO:0120294)
- TGM2: enables, IDA PMID:22858378; enables, IDA PMID:14697203

protein binding (molecular function, GO:0005515)
- TGM2: enables, IPI with UniProtKB:Q9UBC9 PMID:10510474; enables, IPI with UniProtKB:O09116 PMID:10510474

protein-glutamine gamma-glutamyltransferase activity (molecular function, GO:0003810)
- TGM2: enables, IDA PMID:2879844; enables, IDA PMID:16385579; enables, EXP PMID:29618516

protein-glutamine glutaminase activity (molecular function, GO:0050568)
- TGM2: enables, IDA PMID:16385579

transaminase activity (molecular function, GO:0008483)
- TGM2: enables, IDA PMID:11723121

G protein-coupled receptor signaling pathway, coupled to cyclic nucleotide second messenger (biological process, GO:0007187)
- ANXA1: involved in, ISS

actin cytoskeleton organization (biological process, GO:0030036)
- ANXA1: involved in, ISS

cellular response to dopamine (biological process, GO:1903351)
- TGM2: involved in, ISS

cellular response to glucocorticoid stimulus (biological process, GO:0071385)
- ANXA1: involved in, ISS

cellular response to serotonin (biological process, GO:1904015)
- TGM2: involved in, ISS

granulocyte chemotaxis (biological process, GO:0071621)
- ANXA1: involved in, ISS

inflammatory response (biological process, GO:0006954)
- ANXA1: involved in, ISS

monocyte chemotaxis (biological process, GO:0002548)
- ANXA1: involved in, ISS

negative regulation of T-helper 2 cell differentiation (biological process, GO:0045629)
- ANXA1: involved in, ISS

negative regulation of exocytosis (biological process, GO:0045920)
- ANXA1: involved in, ISS

neutrophil activation (biological process, GO:0042119)
- ANXA1: involved in, ISS

phagocytosis (biological process, GO:0006909)
- ANXA1: involved in, ISS

phospholipase C-activating G protein-coupled receptor signaling pathway (biological process, GO:0007200)
- TGM2: involved in, ISS

positive regulation of T cell proliferation (biological process, GO:0042102)
- ANXA1: involved in, ISS

positive regulation of T-helper 1 cell differentiation (biological process, GO:0045627)
- ANXA1: involved in, ISS

positive regulation of apoptotic process (biological process, GO:0043065)
- TGM2: involved in, ISS

positive regulation of interleukin-2 production (biological process, GO:0032743)
- ANXA1: involved in, ISS

positive regulation of small GTPase mediated signal transduction (biological process, GO:0051057)
- TGM2: involved in, IDA PMID:14697203

positive regulation of wound healing (biological process, GO:0090303)
- ANXA1: involved in, ISS

protein homooligomerization (biological process, GO:0051260)
- TGM2: involved in, ISS

protein-containing complex assembly (biological process, GO:0065003)
- TGM2: involved in, IDA PMID:16385579

regulation of apoptotic cell clearance (biological process, GO:2000425)
- TGM2: involved in, ISS

regulation of apoptotic process (biological process, GO:0042981)
- TGM2: involved in, ISS

regulation of cell shape (biological process, GO:0008360)
- ANXA1: involved in, ISS

regulation of hemostasis (biological process, GO:1900046)
- TGM2: involved in, IDA PMID:14697203

regulation of hormone secretion (biological process, GO:0046883)
- ANXA1: involved in, ISS

regulation of inflammatory response (biological process, GO:0050727)
- ANXA1: involved in, ISS

regulation of interleukin-1 production (biological process, GO:0032652)
- ANXA1: involved in, ISS

regulation of leukocyte migration (biological process, GO:0002685)
- ANXA1: involved in, ISS

apical plasma membrane (cellular component, GO:0016324)
- ANXA1: located in, ISS

basolateral plasma membrane (cellular component, GO:0016323)
- ANXA1: located in, ISS

chromatin (cellular component, GO:0000785)
- TGM2: located in, ISS

chromosome (cellular component, GO:0005694)
- TGM2: located in, ISS

cytoplasm (cellular component, GO:0005737)
- ANXA1: located in, ISS

cytoplasmic vesicle membrane (cellular component, GO:0030659)
- ANXA1: located in, ISS

cytosol (cellular component, GO:0005829)
- TGM2: located in, ISS

early endosome (cellular component, GO:0005769)
- ANXA1: located in, ISS

early endosome membrane (cellular component, GO:0031901)
- ANXA1: located in, ISS

endosome membrane (cellular component, GO:0010008)
- ANXA1: located in, ISS

extracellular exosome (cellular component, GO:0070062)
- ANXA1: located in, ISS

extracellular region (cellular component, GO:0005576)
- ANXA1: located in, ISS

lateral plasma membrane (cellular component, GO:0016328)
- ANXA1: located in, ISS

membrane (cellular component, GO:0016020)
- ANXA1: located in, EXP PMID:2962884

mitochondrion (cellular component, GO:0005739)
- TGM2: located in, ISS

motile cilium (cellular component, GO:0031514)
- ANXA1: located in, ISS

nucleus (cellular component, GO:0005634)
- ANXA1: located in, ISS
- TGM2: located in, ISS

plasma membrane (cellular component, GO:0005886)
- ANXA1: located in, ISS
- TGM2: located in, ISS
